osteoblast development (GO:0002076)
Homo sapiens, miEAA, GO Annotations indirect mature

microRNAs (156):
hsa-miR-1-3p, hsa-miR-1233-5p, hsa-miR-1237-5p, hsa-miR-124-3p, hsa-miR-124-5p, hsa-miR-125a-5p, hsa-miR-1271-3p, hsa-miR-1275, hsa-miR-1285-3p, hsa-miR-1291, hsa-miR-146b-3p, hsa-miR-17-5p, hsa-miR-18a-3p, hsa-miR-196a-3p, hsa-miR-212-3p, hsa-miR-218-5p, hsa-miR-223-5p, hsa-miR-23a-3p, hsa-miR-24-3p, hsa-miR-25-5p, hsa-miR-26b-5p, hsa-miR-29b-3p, hsa-miR-31-5p, hsa-miR-3116, hsa-miR-3141,
hsa-miR-3170, hsa-miR-3176, hsa-miR-3187-5p, hsa-miR-335-5p, hsa-miR-339-5p, hsa-miR-33a-5p, hsa-miR-342-5p, hsa-miR-3650, hsa-miR-3663-5p, hsa-miR-375-3p, hsa-miR-3922-3p, hsa-miR-3926, hsa-miR-4252, hsa-miR-4259, hsa-miR-4260, hsa-miR-4300, hsa-miR-4316, hsa-miR-4421, hsa-miR-4437, hsa-miR-4438, hsa-miR-4455, hsa-miR-4464, hsa-miR-4484, hsa-miR-4488, hsa-miR-450a-2-3p,
hsa-miR-4525, hsa-miR-455-3p, hsa-miR-4635, hsa-miR-4643, hsa-miR-4651, hsa-miR-4652-5p, hsa-miR-466, hsa-miR-4660, hsa-miR-4664-5p, hsa-miR-4665-5p, hsa-miR-4668-5p, hsa-miR-4674, hsa-miR-4697-5p, hsa-miR-4723-5p, hsa-miR-4748, hsa-miR-4753-5p, hsa-miR-4778-5p, hsa-miR-4789-3p, hsa-miR-4797-5p, hsa-miR-486-3p, hsa-miR-5008-5p, hsa-miR-5010-5p, hsa-miR-508-5p, hsa-miR-5089-5p, hsa-miR-5189-5p,
hsa-miR-518a-5p, hsa-miR-527, hsa-miR-541-3p, hsa-miR-548ae-3p, hsa-miR-548ah-3p, hsa-miR-548aj-3p, hsa-miR-548am-3p, hsa-miR-548an, hsa-miR-548aq-3p, hsa-miR-548aw, hsa-miR-548j-3p, hsa-miR-548x-3p, hsa-miR-550a-3-5p, hsa-miR-550a-5p, hsa-miR-550b-2-5p, hsa-miR-5572, hsa-miR-5582-3p, hsa-miR-5586-3p, hsa-miR-5591-5p, hsa-miR-5690, hsa-miR-5698, hsa-miR-5699-3p, hsa-miR-571, hsa-miR-574-5p, hsa-miR-589-3p,
hsa-miR-605-5p, hsa-miR-608, hsa-miR-6081, hsa-miR-6089, hsa-miR-6090, hsa-miR-612, hsa-miR-619-5p, hsa-miR-625-5p, hsa-miR-627-3p, hsa-miR-6504-3p, hsa-miR-6506-5p, hsa-miR-6512-3p, hsa-miR-654-5p, hsa-miR-661, hsa-miR-6720-5p, hsa-miR-6726-5p, hsa-miR-6737-5p, hsa-miR-6740-5p, hsa-miR-6747-5p, hsa-miR-6751-5p, hsa-miR-6756-5p, hsa-miR-6766-5p, hsa-miR-6768-3p, hsa-miR-6769a-5p, hsa-miR-6769b-5p,
hsa-miR-6775-3p, hsa-miR-6778-5p, hsa-miR-6793-3p, hsa-miR-6803-5p, hsa-miR-6807-5p, hsa-miR-6812-5p, hsa-miR-6819-5p, hsa-miR-6827-5p, hsa-miR-6846-5p, hsa-miR-6848-5p, hsa-miR-6849-3p, hsa-miR-6855-5p, hsa-miR-6860, hsa-miR-6867-5p, hsa-miR-6870-5p, hsa-miR-6889-3p, hsa-miR-7-1-3p, hsa-miR-7-2-3p, hsa-miR-7109-5p, hsa-miR-7111-5p, hsa-miR-7151-3p, hsa-miR-7152-3p, hsa-miR-759, hsa-miR-766-3p, hsa-miR-8063,
hsa-miR-877-3p, hsa-miR-920, hsa-miR-92a-2-5p, hsa-miR-92a-3p, hsa-miR-939-3p, hsa-miR-95-5p
